Transcription factor: HDAC2 (histone deacetylase 2) (part 2 of 5)
Species: Homo sapiens
Database: TFLink, small- and large-scale evidence

Targets, continued:
SPACA9, HAT1, RAB5C, TBC1D20, SMURF2, DNAH11, APOD, TSSK3, TOR1B, STK35, BRD9, RESF1, IL11RA, CLCC1, PHTF1, SERPINA6, KIAA1614, MTIF3, BLOC1S5-TXNDC5, GRIA4, HEATR1, INTS15, SEMA3D, DNASE1L1, HS6ST2,
GSAP, UBAP2L, ZNF721, TRBJ2-3, BZW1, KCTD14, PPP1R3E, IL32, CEACAM19, ARRB1, NADK2, CHN2, SYT3, CCDC91, DACT3, SDF2, TBKBP1, LRAT, PRKCH, POLD1, IRF7, DACT2, BUB1, TRIM46, CRACR2B,
HAP1, FOXQ1, UROC1, SH3BP1, ZW10, ANAPC1, FN3KRP, ITSN1, GDPD3, SIX2, SPHKAP, TMEM200C, FLOT2, GNL2, PACS1, SSB, USP15, SLC3A2, MMS22L, FZR1, PIK3C3, ADARB1, CHMP1B, OFD1, SHOX,
TUBA1B, SPICE1, SET, CNNM2, TMEM266, RNASEH2A, FAM199X, UTP4, ATF4, PIM1, GPR176, B4GALT4, FBH1, AK9, FAHD2A, CFL2, TTBK1, AKTIP, KANSL1, ABHD3, STMN4, RPS6KC1, CARMIL2, SMG7, LZTS2,
PGAP2, HBB, TFAP4, TMEM205, PRPF3, AOX1, RNF225, TMEM9B, FOXD1, ZBTB43, OPCML, MORF4L2, MLXIP, MISP3, SUN2, AURKB, ZBTB46, ELOVL5, VSIG10, PBDC1, TYW1, GPR137B, ATP6V0D1, ASAP1, SPG21,
WEE1, RARRES1, DHDDS, UBXN8, AP1M1, KRTAP3-3, OCM, OAT, MITF, GEMIN5, SPATA24, KY, TNNT1, TTLL10, SPG7, RAD18, ACOT2, TMEM74B, FKBP2, CYB5R5, SEPTIN11, NBPF1, DSE, FEV, DNMT3A,
ZNF761, ZNF524, MICU2, BNC1, TTC1, SNX12, ITGB1, ALDOC, PM20D2, TATDN2, ART3, CD53, PURA, AKAIN1, HNRNPA3, FAAH2, TSNAX, ARMC10, VGLL4, ETHE1, ICE1, MYO18B, THAP10, NMRK2, COPB1,
LIG4, TTLL4, PATZ1, UBE2Q2, GPM6B, CDNF, EHMT2, TRAPPC5, QRSL1, KATNAL1, POP1, RELN, PHRF1, TBX1, DRC1, ANKRD28, WDR48, DNAJC27, ADAM17, MPZL1, ZNF169, ATR, LOXL3, FHOD3, RAB7B,
CUEDC1, SPINDOC, CHEK2, PPP2R3C, TARBP2, HDHD3, TH, ADGRF3, PPP1R42, TRIB1, TRIM31, APOA2, LYPD4, LIM2, PLPP1, HNRNPK, PSMB7, MRPL22, FGF22, KCNMA1, CES1, NACC2, COL9A1, MAPK8IP1, PARP8,
EBAG9, RPS27A, CHRM5, PRCP, STX11, CENPE, NPBWR2, MVB12A, BTNL9, GPR158, ZNF568, MCUR1, EXOSC9, EDEM1, DCDC2, MTCL3, SREBF2, GDAP2, RBCK1, CXorf58, KCNG1, SUPT6H, STAG1, MYL4, SNX1,
BCAS3, RSRC1, RECQL4, BRPF1, TM4SF1, CD1D, CFAP97D2, GYG1, DONSON, CRHBP, LDHC, SYT13, CDC14A, KDM4A, EPB41L1, SDC3, CA12, ATRN, FOXP4, ADAM11, THAP5, NGLY1, GALNT8, SUPT3H, MX2,
DTNA, RAD54B, ZNF396, HTR3A, PCBD2, USP13, RNASEK, MCM5, CYP27B1, ADAMTSL5, KCP, CENPV, TELO2, SCAPER, PLSCR1, INHBB, DCBLD2, CEP63, LRRIQ3, NCAPG, RPL39L, ABCD1, MEF2B, CEP135, LEFTY1,
TRIM17, DYRK1B, HYOU1, ACSL4, TMX2, SERTAD3, PIBF1, MAPK8IP3, TRIM44, RPL22L1, BEND7, PCSK7, VPS51, TOX2, GDAP1, CHSY3, ENTPD5, CDH24, ISLR2, FOXP1, NEDD8-MDP1, COL9A3, SLC25A26, RCC2, CHUK,
MAFA, MAGEC1, S100A12, ANKRD65, UBE2D3, CHD2, PRSS45P, PLEKHA5, CBLL1, HPS6, ENPP4, USP34, ODAD4, PDZD4, MAB21L3, ASPDH, IMP4, RAD51C, PIGV, GNB2, ABCG2, ZNF662, FNDC8, MMP28, MANEA,
SRGAP3, NUDCD2, LAMB2, COQ7, SLC30A7, TRAJ40, GALNT11, SLC22A31, SPP1, MILR1, IFT56, PHF19, GET3, APOO, MUCL1, RGL3, TMEM67, GPIHBP1, SLC16A1, FOXF1, OSER1, CASTOR1, HINT1, MID1IP1, AURKA,
GCA, CDKN2B, ATOX1, CYB5R4, UBE2M, YTHDC2, TNC, GNAI2, SELENOH, CYLD, ALPL, WDR36, BCR, SYNGR2, R3HDM1, DDX39B, CTSV, HAUS5, UHRF1, SSH3, MAIP1, PABIR3, TNFAIP1, RIIAD1, PRDX1,
ANKRD13C-DT, BCOR, ADCY5, SMIM19, CXXC5, ENAH, MMRN2, NPM1, RNF115, TECPR1, TNK2, TBPL1, IGLV1-47, C3orf38, DHPS, TDRD1, ZNF274, CCDC82, NDUFA5, USP32, PNPO, WDPCP, PCIF1, SLC28A2, ESRRA,
ST6GALNAC1, VWA5B1, METTL13, ZNF510, PHF7, CDH10, RAB39A, RPS6KA1, HMGCR, NKPD1, SLC35D1, XIAP, TP53I13, EEF1AKMT3, RBM43, F11R, COX5A, NRCAM, SETD4, OTUD7B, NAA30, TUT4, SERINC1, LOX, LNPEP,
LEMD2, SLC16A4, AP2M1, TLR2, CYP4F11, CRACR2A, SLC22A14, WDR76, TRA2B, SLC38A5, POGLUT2, SLC2A6, RPL26L1, PTGES3, PKD2, STOX2, TRAF4, RWDD2A, MPP3, SEC61A1, HNRNPA2B1, OPN3, IDH3G, PGBD1, TFCP2,
NUP160, TCTN3, DSN1, EMC1, CUL9, MOAP1, CHAF1B, BRD1, DLD, MTDH, GLA, SUB1, ANKRD49, ZNF43, CHRM1, EDA, RAB8A, PYGL, SDC2, CELSR2, DLG4, TENT4B, CATSPERQ, RNASE9, SKI,
ANP32A, PDHA2, HP1BP3, ST6GALNAC4, ARHGAP31, ASCC2, KCTD16, GRIN2D, SPAG16, DERPC, KCNH5, ARMC6, GPR63, C22orf39, PPP4R2, GAREM2, FKTN, TNNI3K, THAP11, ASB1, CASS4, SRFBP1, NAPB, ARC, SRD5A1,
THNSL2, SUGT1, PHF8, PRKAG2, MLEC, BMP4, SCAF1, MSX2, BAG3, ZNF749, TBC1D19, EFEMP1, HECTD1, CRAT, ZFP30, CKAP4, UBE4B, ETFDH, MTMR12, N4BP2L1, MEA1, CCDC150, IRAK2, CEP70, DHRS3,
SLC22A9, SLC9A2, TBC1D16, APH1A, ARID4A, MRPL46, CYTH3, SPAG7, RPRD2, IGF2, CR2, SNAP25, USF3, CDC42, EPPK1, ZNF385B, AQP3, TAF1C, NFKBIA, TTLL13, ALDH3B1, HM13, GPR87, PNLIPRP1, IGBP1,
SNRPB, KIF4A, CLASP2, HAX1, ZBTB17, ZNF646, VIPAS39, ASXL2, INCA1, LSM14A, CDIPT, KCNK15, PAQR4, WAPL, DAXX, GRM5, MBD1, POU4F1, SNX15, FERD3L, ZNF286B, RAPH1, SLC26A8, BANF1, WASHC5,
NOP10, ZUP1, ABCA7, KAT5, KDM2B, RRAS2, DAW1, ENDOU, DCTN6, SLC5A5, PTPRU, PUF60, SLC22A11, EDNRB, ERICH3, ZYG11B, NEB, ZBED11, TSPAN32, GCSH, MAGI1, RPL10L, KCNH6, TMEM154, TRPM1,
MARK1, HOXD3, SPTBN5, TRGV9, DERA, F12, NAB2, SLC39A11, NRXN2, ZCCHC14, AGO3, SLC25A4, CXCL14, PROKR2, USP30, ARFGAP2, TUBGCP2, DOCK7, HACD4, MC5R, TMEM200B, DRAP1, F11, GSX2, TRPC5,
FBXL5, ZNF572, FARP1, WDR55, NUP42, SLC25A35, HDAC9, USPL1, KIAA0319L, ARID2, COPG1, RCC1L, CARNMT1, WBP2, ATP5MK, TRAJ32, BPIFB1, CCDC77, OR4X1, KLK15, CDK5R1, PTER, ISOC1, MRGPRE, LAMTOR4,
EPHA7, TRAF3IP2, RAX, MKNK1, CD63, PYURF, ERLEC1, TMEM210, ADCYAP1R1, ZNF93, CYP1A1, FAM13C, MTMR10, ETFRF1, TONSL, TMEM255B, RPS25, APPL2, SLC16A6, PMM1, MGAT4A, IQSEC1, IFIT3, PALM, TRIP11,
YIF1A, EEPD1, RGS8, EIF3L, UBE2G1, MKX, CD300LB, MINDY3, TEX11, ZNF415, DYRK1A, PRKCE, FSCN3, SH3D19, MCFD2, SERINC5, MRPL12, NUDT16L1, FAM13B, NOA1, RWDD1, DDIT4, CFAP161, CDHR2, ERLIN2,
ARFGAP1, ESR2, FTSJ3, AGFG2, GAD1, SLC35F1, IGLV3-12, DUSP4, BHLHE22, TTL, FIGNL2, MLH3, TPP1, RCOR3, TRGV3, ZNF200, CNNM3, CRYGC, POLI, HIPK2, RAB6C, TMEM255A, TLX3, DDIT3, ATAD2,
ZNF831, SLC22A17, THOC6, AIM2, CD79B, SPTLC1, CMTM6, FPGS, XYLB, PSMG3, AP4B1, C14orf132, NOP56, ZYG11A, DRC10, FOXF2, TMLHE, GABRD, BEST3, GOLGA8A, DENND5A, LTB4R2, CLDN16, NR2C1, CHTF18,
DHRS13, TOMM20, MRPL34, ITPR1, GLE1, UAP1, CA14, ZDHHC2, GPR173, DDX42, MKRN3, RGS10, LMOD1, SIX4, NGEF, PLAC1, MOB4, PITPNM2, RGS7BP, B2M, MIGA1, FAM222A, FARSA, PICK1, ZMYND15,
RPA3, CHML, MYO1C, HMBOX1, CCDC81, CTSF, CEND1, VASH1, MND1, CDS2, ADGB, PXDN, TMTC2, EVI2A, AAR2, OGDH, EZR, ZNF623, JMJD4, CBX5, RASAL2, RMI2, TSSK6, MRPS14, PYCR2,
RAP1GAP2, SPOPL, DDB1, AMOT, FBN2, SHC1, PCYT2, TJAP1, NIN, HESX1, H2AC11, PRX, CALML4, ZNF302, RHPN1, SMC6, KCNA4, VPS4B, CRELD2, CALCRL, LRRC36, YIPF4, ERO1B, AEBP2, MCF2L,
NAIF1, TAF6, TREX1, OLIG1, RNF40, VEGFA, MED7, SNRPN, C12orf56, GRHL1, SERPINA12, PAQR8, ZNF382, SDCBP2, TOMM22, ARSI, ZNF385C, COQ10A, MIPEP, DPF2, CARD16, NHERF2, ARHGEF11, IRF2BP1, TIMM8A,
ACY3, RAB40B, SLC9B2, MVD, ABCG1, NUBP1, C19orf85, CHRM2, SUGP1, CD274, SHB, H2BC21, MIA2, ZFYVE27, BSCL2, HTRA2, TRMT10A, TTC5, GTPBP1, RPL30, GPLD1, WIZ, MED22, CDK20, ZNF79,
KRT80, INTS2, FRAT1, NR4A3, ATG16L2, DNAJB6, LCN8, ADGRD2, SMDT1, ZNF714, EOLA1, RAB11FIP2, SEC14L2, DCAF12, PPP1CB, PROSER2, PNMT, CRACD, TAL1, HAPLN1, MCPH1, FAM47E, P3H1, C16orf86, APOB,
WSCD2, TSPAN11, EIF2B2, C2orf69, WDR74, SPOUT1, NPAS4, U2AF1L4, STK17A, CIPC, SNED1, GATAD1, ODAD2, MT-ATP8, BFAR, ITGAX, ZBED6, FKBP7, DES, RBM10, RC3H2, CHRAC1, PYGB, HS6ST1, LCNL1,
PHETA2, TENT4A, ACOX2, INTS6L, VPS13D, ZNF691, RBM28, OPTC, AKAP5, ZNF549, MTG2, COX20, COLEC12, TMX3, CLN8, PTGES, TMEM198, MUC21, CHN1, CNOT6L, MAPT, MBNL2, LRP2BP, C15orf61, PDF,
NPTX1, ADAMTS6, MTNR1A, D2HGDH, BLNK, GLIS3, PRDM16, HAUS4, SLC38A2, SUN1, CX3CL1, MAP2K6, BNC2, PROSER1, MT3, TBC1D17, NOTCH1, AVP, SLC27A3, GCSAM, TMEM26, TOP2B, RNF5, MKKS, STAT3,
ATRX, FLT4, ENDOD1, APOL4, CPA5, STK11, IL6ST, ZBTB40, RNMT, TFR2, SLC4A10, ZFYVE19, SEPTIN2, NCAM2, PITRM1, MSL1, CHCHD2, POC1B-GALNT4, RUVBL1, COPS4, POLD4, DAB2, CATIP, JAG2, CLSTN2,
ZNF326, PTPN3, FZD6, PSMB8, PBRM1, CRAMP1, CALML5, PAK1, MNS1, S100A3, IL23A, TBC1D15, SEC22A, RPL35A, HDLBP, BRINP1, ZFPM2, IP6K1, PPP1R37, SUV39H2, NOP2, ATF6B, P4HTM, NKAIN3, TFAP2A,
CFAP119, PDCD2, METAP1, ETFA, ANXA11, HEMK1, BHLHA9, MOB1A, WWC1, KLHL7, LIN54, IER5, BRD8, BORA, GLT8D1, ARHGEF6, HYCC1, KIAA0232, MGAT4B, CNNM4, NOVA1, PDCD5, OTUB2, ERV3-1, RNASE4,
USP4, C1orf216, ZNRF1, TUBA1A, CROCC, ASTN2, SPC25, OXNAD1, SQLE, AFF1, DRC5, ICMT, PARPBP, TMEM38B, CAPN11, GVQW3, GNG10, MTHFS, MLYCD, ATP6V1D, RABGEF1, TAAR5, FNDC1, H1-3, TMPRSS12,
SSUH2, RPL39, SMOX, TIGD6, LUC7L, CNP, TUBA4A, SNAPC2, PSMD2, PRICKLE4, KRT10-AS1, PTH1R, P4HA1, SMAD2, OLFM3, KCNJ4, KIT, SHISA9, THBS2, ELOA, DNER, KLHDC8A, ZNF10, RASD2, LPAR4,
ESM1, SALL1, RYR3, RFC3, KSR1, PBK, RP1, CCNB1, IER2, ZNF235, STX8, QARS1, MC1R, SNX25, WDR41, VWA3B, POLR3B, TJP1, ITGB1BP1, RNF7, AMDHD2, STX5, BCS1L, MICOS10, CCL3L1,
CXorf38, CCNB1IP1, LIMK1, SLC25A29, FCSK, RAD9A, WNT7B, FGGY, FAM131A, SPTSSB, SNX32, TTC3, IGLV3-9, NFYA, PPM1B, ABL1, CAPN12, GDI1, ATP9B, SLMAP, CFAP57, SLC10A4, KCNK6, ZNF197, PRKRIP1,
LAMB3, GGT1, ST3GAL6, INF2, EN1, ZNF444, TIMM23B, MAP1LC3B2, SH3BGRL, THAP4, BCAM, FKBP5, COQ2, KCNK13, DHX9, CIB2, MATN2, UNC13A, LRRC8A, PTPRK, PCID2, GPR17, PYGO1, CERS1, TTC8,
ZNF70, POU2F3, NTNG1, GLYCTK, ZC3HAV1, TAB1, DGKI, XRN1, TRIM4, MTF2, LMAN2L, MGME1, FOXC2, ABCC2, DARS2, SFXN3, DNAJC5, SYT9, CCNB2, PPP1R13L, PTK2B, C1QTNF12, RASSF10, FAM237B, SCHIP1,
GNPDA2, MROH6, SPTA1, BAZ1A, CDKN1B, HSPD1, SFPQ, CCDC42, MARK3, METTL5, KCNK5, MAT2B, STK33, SOCS5, ITGA7, TRAK2, OLFML2B, LRRC7, ALDH8A1, HOXC13, BBS10, RND3, ADRA1D, ZNF345, TFB2M,
ARB2A, HOXB4, GLRX2, RHOT1, DNAAF5, MAPK3, SHCBP1L, RHNO1, RHBDD1, MAFB, CDK3, ATPSCKMT, EFCAB10, CTDP1, CROT, CYP4V2, ZNF644, GPD2, DENND4C, NUP153, HGH1, RBX1, OR51B5, MAB21L4, CRIPTO,
PNPLA2, SETBP1, LSM4, PDZD2, FOXO4, MACF1, PARD6B, EXOC5, ZNF599, EPC2, SNAPC3, AP4E1, SLC36A4, SNIP1, CLCN5, POU2AF3, ACTN3, ROM1, MSI2, ADAM33, GNB1L, HEY2, NOVA2, FNBP1L, BCKDK,
NFAM1, SAC3D1, SKOR2, PTP4A1, GSTM3, CREB5, METTL22, EMC7, RNASE2, NQO2, CHAT, CEP20, EXT2, KNSTRN, VIL1, SDR42E1, AVPR1B, CLVS1, LMBRD1, ZMAT5, MAPRE2, MTHFD1L, TBX2, MARCHF3, DRD3,
RAB38, RAB11FIP4, MISFA, PARG, FLT3LG, CCR3, TERF1, GDAP1L1, C21orf58, XK, LRRC37B, ITGAM, ABRACL, URM1, CCDC160, PMM2, UPK1A, CTH, GATA3, MMP16, LKAAEAR1, TIA1, IMMT, MED9, KANK3,
FZD10, SDHA, TEKT1, SRGAP1, PSAT1, SRCAP, FGFBP1, SCML1, ERBB4, SORBS1, ABHD17A, STRADA, H1-4, GPNMB, EEF1E1, ASTL, SLC1A5, MCCC1, STX10, PCMTD2, TRIM6-TRIM34, MORF4L1, C1orf141, HES7, VPS52,
MRPL41, C20orf141, CHST12, JAGN1, IFITM1, TBC1D32, SLC24A4, LOXHD1, ANTKMT, CADM2, HOXD8, DGKQ, RTEL1-TNFRSF6B, MSI1, RPL26, CYP7A1, PAX9, FAM149B1, AMPH, GOLGA7B, SMYD2, KIDINS220, BAIAP2L1, DOCK2, COX19,
DVL1, POT1, SESN3, AANAT, ZNF267, RBBP5, THOC2, HCST, C3orf80, KLHL12, FCGRT, HNMT, SMIM30, ZSCAN32, HYDIN, SPI1, CMPK2, HUS1, ISG20, RAD54L, UTP6, BCO1, CPEB3, SLC45A4, ZNF174,
DENND4A, ANKAR, CDC42BPG, SBNO2, TAFAZZIN, APIP, NOD1, PLEKHA2, DENND2B, RAB3GAP2, FMR1, JKAMP, CD28, TBX6, C8orf76, TRIM9, FBXO3, SEPTIN5, CFAP65, TAF7, DNAJC2, UTP20, CD151, SANBR, LRFN2,
YDJC, SLC9D1, NME9, TARDBP, SNTB2, DKK2, IGSF23, CSF1, PHYKPL, CDH15, CORO1C, CDKAL1, TSTD2, LIN52, KLRG2, ETV7, SPC24, SLC7A7, AP1S3, BRD7, PISD, DNHD1, FUT4, CHRNB4, RBKS,
IDI1, AHCY, SMIM14, LRATD1, ASB6, NCKAP1, ATMIN, WNT6, MCC, NUPR2, PLSCR4, E2F3, SACK1C, DYNLT2, NRTN, SHISA5, ULBP2, FGFR1, FRMD5, CHST11, ALG11, ANKRD16, PSD4, RETREG1, ACADS,
BAZ2B, SYCE3, HECW1, STEAP2, CAT, VPS39, GAS7, NEFH, IFT80, SVEP1, CHCHD1, GPRC5C, NT5C3A, NXT2, RRP9, ACOT7, CRTAC1, NHSL1, MAP4K3, CORO1B, ELF1, RAC1, LOC730098, ZNF324, TYW5,
MFN1, HIF1A, MTSS2, SOX6, ACTL6B, MBOAT4, DCLRE1C, TRBJ1-4, HSP90B1, DDOST, ZKSCAN4, SERPINE1, MMP15, MAFG, KIRREL2, PKNOX1, PMVK, NACC1, MAOB, ENSA, PTMS, LRRC59, EIPR1, EMB, ZSWIM9,
ANTXRL, MAGI3, BLMH, WDR1, USP46, TNFRSF6B, EXOC1, TRIM58, TNFRSF8, STK36, SLC1A4, EML3, TM9SF4, A1BG, SHH, ZNF395, FMNL2, RRAGA, MRPL14, UFM1, ATCAY, LRRC17, PRSS16, TRIM65, TIMM10B,
ACP6, TOR4A, ARHGAP40, TMEM267, GNMT, NUDT4B, ALG10, PGBD3, TRAPPC6A, FDX1, MIXL1, RAP2B, STX16, INKA1, HIVEP3, IRF9, MSC, PPARGC1A, CDC20B, MACROH2A1, HTD2, CDCA5, SYDE2, LUC7L2, CCDC71,
SLC75A1, PLXNA2, PGAM5, RHOBTB3, LDLR, ME1, CAMK2A, ARMC2, SSPOP, H2BC4, IDH3B, TMX4, CIBAR1, VAV2, DHODH, MAP7D1, BSPRY, TAS2R19, FAM107B, DDX49, WNT9B, LMF1, PPIL2, PLEKHO1, ZNF784,
RSPH4A, POP5, GPR150, FANCE, FBXL15, TMEM242, UNC13D, SIRT2, CCL24, DORIP1, IL36B, PHF14, WNT10A, RBM23, DMGDH, NOX5, CCNI2, SLC24A2, CKS1B, MYL9, TRIM33, POLR2D, HNRNPAB, MTMR4, DNAJC3,
SLC35F3, SUN5, TBX21, TK2, TCF7L2, ZNF207, PRNP, FPGT, RUNX1T1, JAZF1, MAN1B1, DNM1, INHBE, MT1E, DCAF5, TMEM165, GFOD1, ZFP36L1, GLI4, IBA57, APP, SYNGR4, RTCA, ELOC, EHBP1,
C1orf198, FAM81A, C7orf33, CCNE1, FLII, SLC39A7, ZDHHC12, TDRD7, UBE2Z, TRIM16, KLC2, NSUN7, TF, MPV17L2, WNT10B, MRTFA, NEXN, SMAP2, RHEB, ATF7, BOD1, MEN1, COPS7A, NCK1, SCN9A,
NOCT, ROCK1, SELL, CST6, MTMR3, KLF14, GPRC5D, JDP2, VSTM2A, ARHGAP5, PITX1, TBC1D8, SV2C, KIF3A, MRRF, ALKBH5, MBL2, PUS3, SLC35B2, C1orf174, MRPL42, AHCYL1, LANCL1, CLEC2D, LPCAT3,
USE1, SEPSECS, USP54, SP4, POLR1G, DMRTC2, TAB2, ZRANB2, ZNF354B, NTN3, OST4, ZNF17, MFHAS1, DAB2IP, RPAP2, JPT1, GPX4, STARD3, PRPS1, HKDC1, AP1B1, SLC39A13, HLA-DPA1, RIPK4, LMAN2,
ZBTB38, TTI2, ALOX15, NCEH1, RPS6, SLC35A3, LOXL4, TXNRD2, CDC42BPA, PPM1M, SMIM22, MOSPD3, TTC7A, ELFN2, SEMG1, GRM2, NDUFS3, SLC2A3, SETD2, FAAH, SCAF4, PRCC, ANKRD18A, IGFL1, AGPS,
SLC25A21, TBC1D7, PRRC1, SRRT, MTPN, RAB4A, CSTPP1, VPS53, ZNF860, SLC13A5, SLC17A2, DSCR8, RHOJ, TMPRSS11F, FAM24B, C1orf105, CDK9, COPG2, STXBP3, FAS, SH3PXD2A, MRPL50, SNAI2, TCF24, CBFA2T2,
VCL, BPIFB4, FAM50A, ICA1, SLC33A2, ZNF688, TMEM60, GPAT3, CDKN3, KLHL24, MCF2L2, SLC27A5, PFDN5, MIA3, RANBP3, ERP29, MIPOL1, PRR5L, ZMYM1, ADCK5, GINM1, FKBP4, IKBIP, RPSA, GON7,
GRM3, ZDHHC7, CCDC38, EVL, SEC13, MBD5, MLX, RYK, DENND2A, ZNF878, GABRA1, IQCE, LGR4, FNDC4, FOXA3, HPD, ATP5F1C, GTF2A2, GFER, SEMA5A, CDK2, GET4, C5orf63, MKNK2, PLEKHH1,
OVOL2, RPL37, PUS7, FADS1, RARRES2, AMPD2, IGLV3-32, TPCN1, GNLY, DNAH14, DNAAF2, ORC4, HRC, CCS, SLC5A10, ARL4A, TMCC3, PIAS2, IRX6, SPATA12, CA11, FBXO10, DEGS1, PLA2G4B, DMRT1,
ADGRL2, MED11, SVIP, VPS33A, TPD52L2, GZMA, CDC45, MUL1, MBOAT2, SOCS3, ZC2HC1C, KBTBD2, POLR3GL, ORMDL3, SLC14A2, OBI1, LINC02898, ABLIM1, DKKL1, RCOR2, ANKRD55, PIGA, ZWILCH, NALF2, TPRKB,
HOOK1, USP20, LRRC20, ACSL5, HTRA1, CLNS1A, ASL, SCGB1D1, GAD2, EPOP, CLASRP, NEFL, HMOX1, LDLRAD1, FSTL4, NDUFA2, DOT1L, NECAB3, PLA2R1, PHF20, SYNPR, SLC37A2, ABCC9, KRIT1, THSD7A,
PRMT3, EIF1, TFDP2, TMEM223, RTN3, SNX13, PSMD13, POC1A, SLC35A4, ISCA2, TMEM70, SPATA7, KASH5, ZNF213, BRCC3, PDHB, RIMS3, ZNF573, EYA3, LHX2, DYNC1I2, DCTN4, DHRS11, SLC4A4, SLC4A1,
LMX1A, COL6A1, GGCT, MGA, KNDC1, ELOB, QPCTL, MAGEA8, THAP3, HOMER2, KCTD1, EPN1, MPZL3, DTWD2, PDLIM7, SLC7A6, MOXD1, MN1, PPP2R5C, LTO1, ARID3C, SLC2A9, MYBPC2, C9orf50, SH2B2,
MYOCD, LAYN, MAGOHB, C18orf21, DRC12, KLHL42, DPY19L4, KAT2A, SLC32A1, KCNC4, ELP1, S1PR3, MXI1, SEC14L5, CTR9, RSL24D1, HPRT1, ACO1, PRKAR1A, LARP6, RNFT2, SV2A, GAP43, TATDN3, PSMF1,
FAM171B, UBFD1, GRHPR, NKD2, BCL2A1, TMEM164, UBE2F, AGTRAP, SLC38A7, DBF4, STEEP1, NDUFS4, RIT1, LAMTOR3, ARID3B, TRGV11, TSPAN12, TMEM167A, DZIP1L, MTRNR2L6, RABIF, PNMA1, SLC4A2, PRH1, MAPK7,
ZNF414, TEX9, PMFBP1, BAMBI, LONP1, KNL1, AOPEP, MTCL2, ZXDC, EXOSC2, NEUROG1, CATSPER1, KBTBD6, B4GALT5, GSX1, PPP1R7, RCN3, PSME3IP1, ANK1, COLGALT1, CCDC90B, TXNDC15, ELOVL7, TDRD5, LCN12,
SNRPA, GTPBP10, OTULINL, COQ6, NPHS2, ZNF805, SFTPC, MAK16, CLIP2, CNMD, CDC42EP4, C20orf204, ULBP3, C1QL3, P4HA3, SFMBT1, PPP1R8, TLCD2, PPP1R1B, SLIT2, HAUS6, PIWIL1, SLFN5, AK5, CFAP47,
TYK2, NF2, EFCAB7, CLN3, REDIC1, NEMP1, PTBP3, BMPR1B, MUC12, ACVR2A, TRMT2B, SAT1, SYNE3, CRYZL1, CEP55, LYPD2, GTSF1, KIAA1549, RUNDC1, OXTR, CORO1A, MPP2, KIF26B, CD9, MBTD1,
TAX1BP3, CLCN3, MAGEA4, HEXIM2, ASB7, MYLK, DDR1, ZSWIM1, EOMES, TSHZ1, NDST1, RTN4RL2, COG2, ALKBH7, B4GALNT1, FBXW7, EDAR, LRRC75A, SLITRK2, PLAC8, MAT2A, NDUFAF3, KBTBD8, ZNF768, CSTF3,
HMMR, FAM53C, RAPGEF6, SERPINB6, NNT, CSNK1A1, NDUFS8, GRIN3A, PROC, MLST8, ESPN, NDUFAB1, C16orf95, PCDHGA12, LYRM2, CZIB, DSC2, PPP1R3B, FOS, LAMB1, XPOT, SWSAP1, CNRIP1, NF1, SLC27A6,
TTYH2, CDK5R2, FKBP15, TRIM26, THAP8, WDR62, VIM, CCDC61, OSBPL6, AJAP1, CENPH, EME2, BARD1, DUSP23, MUC3A, DUSP1, ADM, PGGT1B, TNKS, TGM1, MTFR1L, PABPC1L, GCK, EIF4A1, ZBTB4,
DENND1A, CYP4F3, ANO6, PLPPR1, DAB1, ULK2, NETO1, AGTR1, DDR2, TUBGCP5, MAJIN, RAD21L1, CAMK2N2, MBD3, KAT6A, RNF180, ANKRD50, UBE2D2, TOLLIP, ZNF16, DNAJC21, FAM53A, NFIL3, TRIM67, TMSB4X,
PEAK1, SLC35E3, HSPA12A, NELL1, AKR1E2, LRP12, FAM219B, HERC3, MYT1L, ZFP14, PRAF2, NRARP, PAICS, MAPK4, TMED4, SSBP2, NUDT16, ATRIP, ADAMTS18, CPQ, ZNF816, BGLAP, DDRGK1, C14orf119, DPM2,
SLC25A48, DDX60L, MIIP, NSG1, NIPSNAP2, TRBV27, ACD, NAA10, FKBP3, RIPOR2, FGF17, RPS6KL1, ZNF778, MTHFR, IL11, STK3, ACER1, PCNP, SLC22A4, CCDC85A, RWDD2B, EVA1A, NPC1, UROD, HAS1,
HNRNPUL2-BSCL2, RAG1, UQCRB, ZNF346, ZNF148, GAL3ST2, GSTK1, GLMN, NDUFV3, CWH43, ZYX, ID2, PTCHD4, ANKFY1, COA3, TLN2, WBP4, MED20, SCARA3, IGLV7-43, GTF2B, MED12L, ATP6V1E1, EEF2, GOLGA5,
ARHGAP8, RRM2B, ADAD2, PGPEP1, DMD, MS4A14, COL17A1, TMPPE, SYNGR1, GSPT1, FAM184B, MARS1, JADE3, CASC3, GAPDH, SYCE2, PHKA2, SLC2A8, SLC52A3, CPM, PHACTR3, PERM1, PTCH2, CDCA3, ZC3H11A,
TSR1, CD24, INPP4B, SOX8, TRPT1, FAAP100, SYT11, WDCP, FAM221B, TRIM56, ZFP36L2, FILIP1, PES1, SOWAHB, TMTC4, TSPEAR, NR3C2, UBR1, CDC7, GATA5, SPATC1L, DNAJC4, SLC25A22, CYP2W1, DDX41,
ZGRF1, DNAAF6, WDR83OS, YWHAE, ATF5, SCGB2B2, UFSP2, ZSWIM7, TRIB2, CXADR, TRIM71, DBNL, SACK1A, RSPO2, SSTR2, SELENOI, FGL2, C1QBP, NTF4, FAM167A, NPHP4, BCL3, CFAP68, PREPL, B3GALNT1,
DHRS2, RAB36, CHMP7, E4F1, PSORS1C1, ZNF655, NRBP2, RCVRN, RCE1, ZFTA, ZDHHC8, UPP1, EBP, GPRASP3, PRP4K, CFTR, POLM, NR4A2, FYN, STK16, FERMT2, RNF38, ATXN10, ARPC3, PAFAH1B3,
EIF4A2, WWTR1, INO80B, FAR2, CGAS, GMPPA, NOLC1, MAML3, RAB11FIP1, GLS2, TOB1, KAT2B, UTP14A, IL1R1, ACKR5, GLMP, MSL3, TEX261, FAM107A, SLC24A1, C6orf89, ZDHHC1, SCMH1, TUBAL3, SLC16A13,
UQCRC1, TRMT6, ST6GALNAC6, LGALS12, SCO2, GPHA2, XRCC3, ARAP1, NSMCE4A, MED27, SPPL2A, FGF10, GTF2I, CEP164, RASEF, NHERF1, CTLA4, GALNT10, M1AP, N4BP2L2, ZNF558, DRD1, ZNF337, FAM185A, TM2D3,
STIMATE, C1orf35, SNAPC4, SNN, PARP9, KLHDC8B, RNF152, PRRC2A, EPB41L4B, KLHL18, ACY1, GABARAP, C19orf53, KDM8, CYP2A6, CAMK1, STT3A, OSBPL8, PWWP3A, IL12RB2, TWF1, SMURF1, DPH7, PDZD11, CACYBP,
DOCK5, CACNA2D2, MSMB, RDH11, TNFSF12, TSC22D2, AHCYL2, PIKFYVE, CDKL2, GATA2, SPATA18, LEPROT, ZCCHC24, GRB2, GBGT1, MOSPD1, MYC, PSMB6, HSPE1-MOB4, KLHL32, SLC1A2, SNX17, FLRT3, PRDX3, HPR,
GNAL, CMC1, CYB561, CYSRT1, MZF1, PLGRKT, SLC16A11, IGKV1OR2-108, C2CD4C, IZUMO2, ZPBP2, SATB1, RRM1, OCIAD1, NDUFB3, UTRN, LRP5L, RALGPS1, SYCP1, SLC9A7, FAM171A2, CEP104, G6PC1, KPTN, INPP5F,
TLK1, THSD8, LASP1NB, NOL10, YWHAZ, AKIP1, LMLN, TIMM17A, PPM1K, STIMATE-MUSTN1, ADRB1, RPL13A, PCNT, UBTF, WASL, UBTD1, IL17RB, BACH2, CLCN7, NEUROD4, LHX8, MRPL9, SLC5A11, FAM120A, PRR14,
IFI16, ZBTB34, SLC9A3, NT5C3B, PLOD3, KLK2, CNIH1, CTDSP2, CNIH2, TRIM7, RAD54L2, PITX3, HDC, TTC9, MT-CYB, ZNF484, ARHGEF39, HEBP1, HNRNPR, CFAP73, HELLS, RPL27A, DNAJC6, GEMIN6, UPF3A,
ZNF654, TMEM8B, TSC22D3, FOXJ1, BMAL2, KRTAP3-2, KLK12, TRUB1, SELENOT, DGKA, SYT16, IL1B, SPCS2, WNT16, CCNQ, KLF7, ASB3, RNF213, SPA17, HAGHL, NOP53, DOCK11, PCOLCE2, MMP24OS, HJURP,
ICAM2, RAB20, SYPL1, TFEB, TMEM59, SIX1, SLC2A10, FAM151B, HOXB6, RNLS, SPIN1, PRAME, ACTR3, CRLF3, CREG2, SPINK4, PSG1, BIRC2, LCP1, PPP1R17, IDO1, CDK7, QNG1, PRRG4, EBPL,
DFFB, ZNF776, ZNF225, VPS26B, WWC3, TERT, NIPAL3, PRICKLE2, RUVBL2, PHF10, GSK3A, ARIH2, STUB1, TIPE1, IL5RA, NDUFA11, RPL18A, GALNTL5, FES, NCOA7, PPP1R26, DAZL, ARHGAP22, LCORL, ACOT12,
RTBDN, NTSR2, AGPAT4, SH3BP5, ZNF160, CNTNAP2, ZBTB45, TMT1A, HOXA5, DACT1, HSPA13, SYTL3, EYA1, CIITA, DNAL1, GCLC, RC3H1, SPEF1, TRAF3, XKR5, C8orf58, ITPA, PTK2, ANXA9, TMF1,
GPRC5B, PTPRB, MECP2, COL13A1, ELAVL2, ZNF782, MCM3, RELL1, CLBA1, PPP1R12B, BLTP1, TENM3, SHMT2, SMTNL2, CEP290, RASA1, METTL3, EGFL7, GMDS, NOL3, ATG12, PDLIM4, DCLK1, MTCP1, STS,
AKIRIN2, TIPIN, TIMMDC1, TTC7B, GABRG2, HYAL1, KRI1, LSG1, SNX24, CD6, SCGB2A2, ATP6V1C1, NUMB, SMCO1, PSORS1C2, DDX47, MT1A, ZNF780A, SARM1, RASL10B, ITGA11, CUL1, CALU, SIL1, RERGL,
FBXL14, SOAT1, ZNF808, IRAK1BP1, ZNF552, DIRAS1, SLK, PARP11, RBM25, PALS1, GAPDHS, PCK1, VKORC1, RPL18, RDX, DNAJB8, POLR3E, KHK, LARS1, VMAC, IL1RN, SYMPK, LILRB3, GAL3ST4, UBLCP1,
PCDH9, VTI1B, LYPD5, TXN, ZNF664, COG6, CCDC39, ZNF350, GBE1, MYO9B, GTF3C5, CEBPB, KLK11, ATAD5, FAABTP, BANK1, JAKMIP1, AQP1, LRRC43, GOLGA4, RASL11B, FXR1, LACTB2, TMEM72, TNFRSF11B,
CD68, KLHDC4, MYCL, TIMM9, AK3, RNF208, ZDHHC23, CPT1A, FSIP1, GDNF, GTF2H3, BAG6, CCDC120, ZFAND3, PPP1R12C, DNAJC16, ANO7, CERS5, TAPT1, SUMF1, BCL2L1, ZNF766, INPP4A, GTF2H5, FCER2,
TPRG1L, CALHM1, KIFAP3, ARHGEF10, GTF2H1, SYAP1, PDE2A, MED19, PRDM11, PTP4A2, FAM180A, SUMO3, BIVM, BATF2, CC2D1A, EIF4E1B, STC2, MBD3L1, APPL1, CEP72, HCN4, PLEKHG6, TYRO3, NXPH3, ZNF578,
GRK2, GAB3, ALDOA, FNBP1, PAK2, CPN1, MEX3D, ACOT6, C21orf91, POLRMT, SOX30, IQANK1, IFT81, CAP1, RAB31, SLC7A11, SNX19, EEF1AKMT1, MMEL1, ZSCAN22, PDIA2, GLIPR2, MEX3B, U2AF2, MPV17,
HES6, NDUFS1, ARCN1, NDUFAF8, CLUL1, USO1, DYRK2, CACNG4, TNNC1, ATXN3, TOM1, ST6GAL1, CLDN5, EEA1, NOXA1, TCHHL1, ARSG, AQP6, ZNF236, CAND2, TMEM39B, MSTO1, SPATA2L, MCRS1, MGST2,
MRPS22, PARP1, ALKBH6, FEN1, LHCGR, PDGFC, HLA-F, MCTP2, GSS, ANKRD46, M6PR, YTHDF1, ECI1, ZBTB32, RSPH3, EEF1G, IGFBP1, SCAMP1, SFXN1, OGFOD3, ALMS1, FICD, PNPLA5, TNFRSF11A, PIGH,
CAMSAP2, PPFIBP2, CLYBL, AMMECR1, FBXO48, CNN2, ATP5MC3, RFNG, CYB5R2, CRELD1, STK11IP, TMEM38A, NCK2, HSPB6, GRIA2, ROGDI, RAP2A, CDC42SE2, AKIRIN1, CYP4B1, VLDLR, ANKRD40, TNFRSF10D, ACTRT3, ACADM,
PSMC6, EDN1, ST13, LAMP2, ZNF620, ZNF3, CDC25B, GRAMD2A, HEPACAM, GDPD5, PDE4B, ABCB8, POMT1, PACC1, FBXO21, PITHD1, STAB1, IPPK, CFAP45, ZSWIM8, TBX3, RNF215, TRIM13, HOXB2, SPACA5,
PHOSPHO2, LGALS3, SF3B4, ATP6V1F, AP1AR, SPMIP3, OAF, HEXD, SH3GLB1, ARV1, DENND11, LAPTM4B, ACTMAP, ITGA1, PIF1, IL12RB1, TINF2, CYP4F22, EIF4G3, CAB39L, NTAN1, UHRF2, ARHGAP45, SLC15A3, EIF2B4,
DNASE1, DLL1, UNC5CL, PIK3R5, PSMB3, ZGLP1, KIRREL1, MROH8, CD83, CES4A, MPST, FUT9, SH2D7, DHFR2, CLTA, USP35, EFCAB6, ENOPH1, POMGNT1, FEZ2, PRR23C, PDE3B, ARL4C, PFKP, C16orf46,
ZSCAN9, UBXN10, ZNF567, UQCC3, FADS2, ANAPC7, CRY1, RHOC, TBC1D24, SLC7A6OS, FASTK, LONRF3, ERCC3, MRPS23, HLA-DMA, TOP3B, PTH2, CIMIP1, ST8SIA4, KCNS1, OSGEP, RBMS2, STON1, DDX10, RPS7,
PLEKHA1, IL20, SLC44A2, NXPH2, RIMBP3B, UIMC1, ESR1, FLT1, CFAP20, IZUMO1, TMEM248, ETV2, TRGV2, RALGAPA1, ESF1, SCYL3, ARID5A, MSLN, AXIN1, HMGCL, GREB1, MED26, CALCOCO1, C3orf18, GAL3ST3,
METTL15, PAAT, HLF, TBR1, HIRIP3, SACS, PPIG, ALG14, UNKL, CHKB-CPT1B, LRRC27, HEY1, ZNF583, SGMS1, PANK4, TTC29, MTX2, C8orf88, FA2H, KLC1, PDLIM5, SNCAIP, HDHD2, TRBJ2-2, ADD2,
PNN, CLIC1, DNAJC28, TAF8, KRTDAP, NTMT2, FAHD2B, FOXN3, USP7, GIT1, SLC13A3, IFFO1, C8orf33, PLOD2, ZNF185, HMGN4, KMT2C, ERBB2, CSAD, TDH, AFTPH, DUOXA2, COPS8, GPRIN1, CLP1,
SND1, MPPED2, MIB2, LRTM2, NR1I2, VPS37B, GCAT, TAF5, STMN2, PRMT5, COLGALT2, CCNK, OR5T3, RWDD3, NLK, METTL21A, FOXP2, NPW, PRKG2, VWDE, LMO7, TLE6, ASB2, DCLK3, SRSF12,
LIN28A, POLQ, SNAP91, CAMKK1, AHSA2P, REXO4, CDKL5, C22orf31, COPB2, AADAT, ZNF121, WIPF2, SLC34A3, RRM2, RABL2A, GNA14, PSMD5, NLN, ATP5F1D, MEI1, PHC3, OSR2, ARPC1B, ALG1, RASGRP4,
VBP1, CACFD1, ABTB2, PRADC1, ZNF321P, PEX1, DNAJC1, SLC39A14, VPS26A, EXOC7, PNPLA4, CCT8, FSD1L, DRAXIN, HIVEP1, KLLN, KRTCAP3, ACAT1, H2AC18, GRSF1, TRIM68, IGLV5-37, COL25A1, ALG1L1P, RAB40C
